Organism: Caenorhabditis elegans
Source: Alliance of Genome Resources curated wild-type expression

Genes expressed here (2):
- vab-3 (Paired box protein 6 homolog): (Nematoda Life Stage, in situ reporter) PMID:18313275
- egl-5 (Homeobox protein egl-5): (Nematoda Life Stage, immunohistochemistry) PMID:10049576

Structure: Y.p
post-embryonic cell of pedigree Y.p
Identifier: WBbt:0007573
Parent terms: is a post-embryonic cell
